negative regulation of cell cycle G1/S phase transition (GO:1902807)
Rattus norvegicus, miEAA, GO Annotations indirect mature

microRNAs (11):
rno-miR-221-3p rno-miR-351-5p rno-miR-212-3p rno-miR-26b-5p rno-miR-21-3p rno-miR-216a-5p rno-miR-21-5p rno-miR-26a-5p rno-miR-222-3p rno-miR-132-3p rno-miR-144-3p
